Ehlers-Danlos syndrome
Drosophila melanogaster, Alliance of Genome Resources disease annotations

A collagen disease that is characterized by extremely flexible joints, elastic skin, and excessive bruising caused by a heritable defect in collagen synthesis, which leads to marked healing difficulties. EDS has five cardinal signs, which may be present to some degree in all of the subtypes. These five cardinal signs are skin fragility, blood vessel fragility, skin hyperelasticity, joint hypermobility, and characteristic subcutaneous nodules.

Identifier: DOID:13359
Synonyms: cutis elastica; cutis hyperelastica; Ehlers Danlos Disease; elastic skin
Parent terms: is a syndrome; is a vascular hemostatic disease; is a collagen disease; is a Skin Abnormalities; is a Genetic Skin Diseases
Child terms with annotated genes: Ehlers-Danlos syndrome spondylodysplastic type 2 (1); Ehlers-Danlos syndrome kyphoscoliotic type 1 (1); Ehlers-Danlos syndrome kyphoscoliotic type 2 (1); Ehlers-Danlos syndrome spondylodysplastic type 1 (1); Ehlers-Danlos syndrome spondylodysplastic type 3 (1); occipital horn syndrome (1); X-linked cardiac valvular dysplasia (1); Ehlers-Danlos Syndrome Type 7 (1)
Evidence codes: IEA electronic annotation

Associated genes (5):
- Plod (procollagen lysyl hydroxylase): implicated via orthology, IEA based on Plod1 (Mmu)
- beta3GalTII (beta-1,3-Galactosyltransferase II): implicated via orthology, IEA based on b3galt6 (Dre)
- beta4GalT7 (beta-4-galactosyltransferase 7): implicated via orthology, IEA based on b4galt7 (Dre), sqv-3 (Cel); IEA based on B4GALT7 (Hsa)
- Zip99C (Zinc/iron regulated transporter-related protein 99C): implicated via orthology, IEA based on SLC39A13 (Hsa)
- stl (stall): implicated via orthology, IEA based on ADAMTS2 (Hsa)

Further genes annotated to more specific terms (3):
- Fkbp14 (FK506-binding protein 14)
- ATP7 (ATP7)
- cher (cheerio)
